Organism: Mus musculus
Source: Mouse Genome Informatics, Mammalian Phenotype annotations of single-gene genotypes

Genes whose perturbation gives this phenotype (13):
- Mrpl51 (mitochondrial ribosomal protein L51): Mrpl51<tm1.1(KOMP)Vlcg>/Mrpl51<+>
- Kctd1 (potassium channel tetramerisation domain containing 1): Kctd1<Mhdahst014>/Kctd1<+> PMID:28818080
- Slc2a9 (solute carrier family 2 (facilitated glucose transporter), member 9): Slc2a9<tm1.2Thor>/Slc2a9<tm1.2Thor> PMID:19706426
- Mtss1 (MTSS I-BAR domain containing 1): Mtss1<tm1Pla>/Mtss1<tm1Pla> PMID:21406566
- Slc12a1 (solute carrier family 12, member 1): Slc12a1<urehr3>/Slc12a1<urehr3> PMID:20219826
- Slc4a11 (solute carrier family 4, sodium bicarbonate transporter-like, member 11): Slc4a11<tm1Boet>/Slc4a11<tm1Boet> PMID:20185830
- Clcnkb (chloride channel, voltage-sensitive Kb): Clcnkb<tm1.1Doel>/Clcnkb<tm1.1Doel> PMID:27335120
- Umod (uromodulin): Umod<tm1Xrw>/Umod<tm1Xrw> PMID:20591941; Umod<Urehd1>/Umod<+> PMID:23748428
- Slc12a3 (solute carrier family 12, member 3): Slc12a3<em3Gpt>/Slc12a3<em4Gpt> PMID:36370249
- Slc5a2 (solute carrier family 5 (sodium/glucose cotransporter), member 2): Slc5a2<tm1Lex>/Slc5a2<tm1Lex> PMID:23149623
- Dhx29 (DExH-box helicase 29): Dhx29<tm1.1(KOMP)Vlcg>/Dhx29<+>
- Mmut (methylmalonyl-Coenzyme A mutase): Mmut<tm1Pai>/Mmut<tm1.1Mrb> PMID:27519416
- Stk39 (serine/threonine kinase 39): Stk39<tm1.2Slin>/Stk39<tm1.2Slin> PMID:20813865

Phenotype: increased urine magnesium level
higher than normal amount of magnesium in the urine
Identifier: MP:0011435
Synonyms: hypermagnesiuria
Parent terms: is a abnormal urine magnesium level
